Organism: Homo sapiens
Source: ChEA3 tissue library, adipose
Content: genes co-expressed with the factor in samples of this tissue

Co-expressed genes (300):
ZNF491, NECAP1, OSGEPL1, COG4, ZNF416, AGK, TM7SF3, GNPAT, ZC3HC1, COX15, ZNF132, ZNF304, LYSMD1, STEEP1, MRPL35, C1orf74, ERCC8, OMA1, TMX2, ZNF17, ECI2, PAFAH2, MRPS27, RFX5, FASTKD3,
ZNF613, ZNF45, TMT1A, AFG3L2, C8orf76, FARS2, MRPL50, PRPSAP2, ZNF691, CIAPIN1, LZIC, SLC39A9, ARFGAP2, TIMM22, CHCHD7, MED8, RANBP6, ATP5PD, COQ9, ZBED8, OXSM, GPRASP2, STARD7, FASTKD2, SLC25A20,
ZNF155, PEX12, TOMM70, CETN2, PDCD2, CRCP, MFSD11, COIL, WDR77, UNC13B, UQCRC2, THAP9, ZNF79, GLUD1, PPP3CC, ZNF418, CMTR2, MRPL45, KLHL12, TIGD7, MMADHC, TMCO1, HMGCL, ZNF189, KANSL2,
MPDU1, YIPF1, ZSWIM3, ACOT8, MED20, POLR1E, TRMO, LMAN2L, MRPL30, HACL1, AMMECR1L, GSTA4, ABHD10, ARL6IP1, RRN3, MKRN2, LDAH, FAM114A2, FAM219B, ZNF582, HADHB, TMEM183A, PEX19, ACAD8, MRPS25,
LNP1, UQCC1, AASDH, WARS2, MIS12, ZSCAN32, DAP3, HARS2, MLEC, NARS2, SNRPN, AASDHPPT, WDR5B, TMEM135, TMX2P1, SPR, XPNPEP1, WDCP, CCDC126, SLC25A26, ZNF32, ANXA6, MRPL44, SMU1, ZNF776,
UQCRFS1, ALKBH1, POLR2B, MRPS35, NMT1, SLC30A6, IGBP1, QRSL1, RBM45, GHITM, MRPS18B, MTFR1, ATP5PB, PANK2, GRPEL2, PRXL2A, KRT10-AS1, RBBP9, GMPR2, ZNF607, CHCHD3, PRDX6, MICU1, TOMM40L, PPA2,
ZNF3, ZNF436, ZNF181, RTCB, GRPEL1, CTD-2331H12.5, SFXN4, HENMT1, UPRT, MRPS9, PSMD10, GLE1, CYB5R1, METAP1D, ADPGK, HADHA, MRPS16, ZBTB5, MAGT1, FH, CHMP7, VEZT, BBS4, ATG16L1, CASP7,
RNF14, VPS45, ZNF263, TEFM, EBP, TRIAP1, ATPAF1, E2F6, ARMC8, PRORP, DDIT4L, PYM1, VIPAS39, SIRT4, GET1, COQ3, CIAO1, ZBED8L, CCDC51, CAAP1, KLHL18, DDO, NDUFAF7, DDX20, PPP4R2,
IST1, ZNF211, KCTD21, NKIRAS1, APTX, FBXO28, ZNF627, KLHL20, ZNF544, MTERF2, IARS2, VDAC2, DUS2, RETREG3, RMND1, SIL1, KLHDC8B, NIF3L1, ZNF256, ERLIN2, TMEM101, VDAC3, TCAIM, CCT7, SETD9,
COPZ1, MCTS1, HSD17B4, KARS1, FASTKD5, PMS2, ABHD15, PARS2, MED18, TALDO1, GPR180, ETFA, RTN4IP1, FPGT, MAIP1, ASS1, APMAP, FAM151A, UNG, MAD2L1BP, SLC25A13, KBTBD6, PCID2, ARMCX5, BNIP1,
COX7A2L, INTS4, SNRNP40, ZCCHC17, TMEM167A, SLC9A6, PDSS2, FASTKD1, CNOT11, LYPLAL1, IFI27L1, DOLK, ZSCAN16, PGRMC1, TMED10, MTERF3, SLC25A12, ZNF649, RAMAC, THAP1, COA5, ZNF879, KYAT3, YARS2, ZNF485,
NR1H3, PCGF6, SLC25A17, ZNF540, DCAF11, PPP1R3D, CLMN, SDHD, CCDC43, UBE4A, BSCL2, HSDL1, ACSF2, ZNF565, ISOC1, IMPA1, ACSS2, RBM4, DNA2, COMMD3, MED7, PSMA1, ZDHHC4, BPHL, C19orf12

Transcription factor: ZNF671 (zinc finger protein 671)
